Crigler-Najjar syndrome
Mus musculus, Rat Genome Database disease ontology annotations

A bilirubin metabolic disorder that involves a build up of bilirubin as bilirubin is not being broken down as a result of a lack or deficiency of the enzyme uridine diphosphate glycosyltransferase (UGT).

Identifier: DOID:3803
Synonyms: bilirubin UDP glucuronyl transferase deficiency; Crigler Najar Syndrome; Crigler-Najjar syndrome, type I; Familial Nonhemolytic Unconjugated Hyperbilirubinemia; Hereditary Unconjugated Hyperbilirubinemia
Parent terms: is a syndrome; is a bilirubin metabolic disorder; is a Hereditary Hyperbilirubinemia
Child terms with annotated genes: Crigler Najjar Syndrome, Type 2 (1); Crigler Najjar Syndrome, Type 1 (1)
Evidence codes: IMP mutant phenotype; ISO sequence orthology

Genes annotated directly (5):
- Ugt1a1 (UDP glucuronosyltransferase 1 family, polypeptide A1): IMP PMID:22094718; ISO PMID:16019265; ISO PMID:16337205; 1 more | susceptibility, ISO PMID:9497253 | treatment, ISO PMID:22765254; ISO PMID:24285217
- Ugt1a2 (UDP glucuronosyltransferase 1 family, polypeptide A2): ISO from ClinVar PMID:11061796
- Ugt1a5 (UDP glucuronosyltransferase 1 family, polypeptide A5): ISO from ClinVar PMID:11061796; ISO from ClinVar PMID:11906189
- Ugt1a6b (UDP glucuronosyltransferase 1 family, polypeptide A6B): ISO from ClinVar PMID:11061796
- Ugt1a9 (UDP glucuronosyltransferase 1 family, polypeptide A9): ISO from ClinVar PMID:11061796
